thin sperm flagellum
Mus musculus, Mouse Genome Informatics, Mammalian Phenotype annotations of single-gene genotypes

reduced distance across the short axis of the whiplike posterior filiform portion of the spermatozoon that provides sperm motility

Identifier: MP:0009242
Synonyms: thin sperm tail
Parent terms: is a abnormal sperm flagellum thickness

Genes whose perturbation gives this phenotype (5):
- Septin4 (septin 4): Septin4<tm1Hs>/Septin4<tm1Hs> PMID:15737931
- Dnaaf6rt (dynein axonemal assembly factor 6, retrotransposed): Dnaaf6rt<tm1.2Hmd>/Dnaaf6rt<tm1.2Hmd> PMID:24421334
- Spag17 (sperm associated antigen 17): Spag17<tm1b(KOMP)Wtsi>/Spag17<tm1b(KOMP)Wtsi> PMID:29690537
- Slc26a8 (solute carrier family 26, member 8): Slc26a8<tm1Ggac>/Slc26a8<tm1Ggac> PMID:17517695
- Ccdc38 (coiled-coil domain containing 38): Ccdc38<em1Cya>/Ccdc38<em1Cya> PMID:35587122
